Lacticaseibacillus rhamnosus: curated Gene Ontology annotations
Source: UniProt-GOA
Evidence codes: EXP inferred from experiment; IDA direct assay; ISS sequence or structural similarity

extracellular region (cellular component, GO:0005576)
- P86526 (Bacteriocin rhamnosin A): located in, IDA PMID:19796123

plasma membrane (cellular component, GO:0005886)
- dltD (Protein DltD): located in, EXP PMID:10781555
- dltB (Teichoic acid D-alanyltransferase): located in, ISS

killing of cells of another organism (biological process, GO:0031640)
- P86526: involved in, IDA PMID:19796123
